respiratory growth: decreased (ethanol | glycerol)
Saccharomyces cerevisiae S288C, Saccharomyces Genome Database phenotype annotations

Parent terms: is a respiratory growth: decreased

Genes whose perturbation gives this phenotype (16):
- AIM45 (Aim45p): null, classical genetics, slow respiratory growth is rescued by the addition of 0.1 uM FAD or 0.1 mM FMN PMID:20111601
- COX12 (cytochrome c oxidase subunit VIb): null, classical genetics, nonfermentable carbon source, defect is exacerbated at 37 deg C PMID:1331057
- MRP17 (mitochondrial 37S ribosomal protein bS6m MRP17): conditional, classical genetics, elevated temperature (37°C), growth on nonfermentable carbon sources is reduced at elevated temperatures PMID:1279374
- MRPL1 (mitochondrial 54S ribosomal protein uL1m MRPL1): null, classical genetics PMID:12392552
- MSS51 (Mss51p): reduction of function, classical genetics, nonfermentable carbon sources PMID:23217259
- PET127 (Pet127p): conditional, classical genetics, elevated temperature (37°C), growth on nonfermentable carbon sources is reduced at elevated temperatures; leaky PMID:1279374; null, classical genetics, elevated temperature (37°C), growth on nonfermentable carbon sources is reduced at elevated temperatures; leaky PMID:1279374
- QCR9 (ubiquinol--cytochrome-c reductase subunit 9): null, classical genetics, nonfermentable carbon source, respiratory growth is decreased at 24 deg C and 30 deg C, while it is absent at 37 deg C PMID:2174427
- RML2 (mitochondrial 54S ribosomal protein uL2m RML2): conditional, classical genetics, nonfermentable carbon source | reduced temperature (18°C) PMID:9079633
- ROX3 (Rox3p): null, classical genetics, nonfermentable carbon sources PMID:24005039
- RPM2 (ribonuclease P): reduction of function, classical genetics, colonies form only after prolonged incubation; mutant does not exhibit elevated rate of loss of the  PMID:11404323; reduction of function, classical genetics, mutant does not exhibit elevated rate of loss of the mitochondrial genome PMID:11522833
- SNF1 (AMP-activated serine/threonine-protein kinase catalytic subunit SNF1): reduction of function, classical genetics, nonfermentable carbon source PMID:27524664
- SRB2 (Srb2p): null, classical genetics, nonfermentable carbon sources PMID:24005039
- SRB5 (Srb5p): null, classical genetics, nonfermentable carbon sources PMID:24005039
- TAZ1 (lysophosphatidylcholine acyltransferase): null, classical genetics, nonfermentable carbon source | elevated temperature (37°C) PMID:16135531; null, classical genetics, nonfermentable carbon source | reduced temperature (24°C) PMID:16135531
- UGO1 (mitofusin complex protein UGO1): conditional, classical genetics, nonfermentable carbon sources | elevated temperature (37°C) PMID:19237599
- YFH1 (ferroxidase): null, classical genetics, slow respiratory growth is rescued by the addition of 0.1 uM FAD or 0.1 mM FMN PMID:20111601
